HP_ABNORMAL_LEFT_ATRIUM_MORPHOLOGY
Homo sapiens, MSigDB 2026.2.Hs, Human Phenotype Ontology

Abnormal left atrium morphology. Any structural abnormality of the left atrium. []

Exact source: HP:0025579

Members (32):
NUP155, ALPK3, HYAL2, MYL3, STRA6, TRIM63, NPPA, SGO1, SCN1B, EMD, FLNC, TNNT2, NEXN, TNNI3, MYH7, LMOD2, KIF20A, SCN5A, LDB3, NRAP, FHOD3, NAA10, MYL2, BANF1, GYS1,
RARB, CORIN, TLL1, FOCAD, FHL1, PLD1, MYPN
